PC(18:4(6Z,9Z,12Z,15Z)/20:4(5Z,8Z,11Z,14Z))
Homo sapiens, Harmonizome dataset HMDB Metabolites of Enzymes

Link: http://www.hmdb.ca/metabolites/HMDB08246
Set type: metabolite
Association: protein-metabolite associations by manual literature curation
Measurement: association by literature curation

Genes (77):
PLA2G12B, PCYT1A, PLA2G4B, PCYT1B, ATP11A, PLA2G2D, LPCAT1, PLA2G4A, PLA2G10, PLA2G15, PLA2G1B, PEBP4, PTDSS1, ATP8A1, PLA2G4F, PLA2G4C, LPCAT2, PLA2G6, PITPNM3, ATP8A2, PITPNB, ABCB4, PLA2G2F, ARFGAP1, PLA2G5,
ATP11B, PEBP1, LPCAT3, PLA2G3, PLTP, PLA2G12A, ATP10B, PEMT, ATP8B4, PLD2, ATP10A, ATP9A, PLD4, PLA2G2E, PLA2G2A, CEPT1, LYPLA2, CHPT1, PITPNM2, PITPNA, MOGAT2, PLD3, ATP8B2, PLCD3, LYPLA1,
PLD6, ATP8B1, PLA2G2C, PLSCR3, SCGB1A1, PLSCR2, PLA2G4E, ATP11C, ATP10D, SGMS2, CLC, BDH1, LCAT, APOA5, SGMS1, CHKA, ATP8B3, PCTP, PLB1, PLSCR5, PLA2G4D, LRAT, PNPLA6, PITPNM1, PLSCR4,
PLSCR1, PLD1
